GO term: positive regulation of integrin-mediated signaling pathway
Species: Sus scrofa
Database: Gene Ontology annotations
Description: Any process that activates or increases the frequency, rate or extent of integrin-mediated signaling pathway.
Identifier: GO:2001046
Synonyms: positive regulation of integrin-mediated signalling pathway
Parent terms: is a positive regulation of signal transduction; is a regulation of integrin-mediated signaling pathway
Regulates: positively regulates integrin-mediated signaling pathway
Aspect: biological process
Evidence codes: IBA biological aspect of ancestor; IEA electronic annotation

Genes annotated directly (6):
- EMP2 (epithelial membrane protein 2): involved in, IBA
- LOXL3 (lysyl oxidase like 3): involved in, IEA
- LIMS1 (LIM zinc finger domain containing 1): involved in, IBA
- LIMS2 (LIM zinc finger domain containing 2): involved in, IBA
- VTN (vitronectin): involved in, IEA
- CD63 (CD63 molecule): involved in, IEA
